Peripheral thrombosis
Homo sapiens, Human Phenotype Ontology gene annotations

Identifier: HP:0002641
Synonyms: Peripheral blood clot
Parent terms: is a Abnormal thrombosis

Genes with this phenotype in their diseases (4):
- EPOR (erythropoietin receptor): primary familial polycythemia due to EPO receptor mutation (OMIM:133100)
- VHL (von Hippel-Lindau tumor suppressor): Chuvash polycythemia (OMIM:263400)
- SH2B3 (SH2B adaptor protein 3): primary familial polycythemia due to EPO receptor mutation (OMIM:133100)
- JAK2 (Janus kinase 2): primary familial polycythemia due to EPO receptor mutation (OMIM:133100)
